Organism: Xenopus laevis
Source: Alliance of Genome Resources disease annotations
Evidence codes: IEA electronic annotation

Associated genes (2):
- proc.L (protein C, inactivator of coagulation factors Va and VIIIa L homeolog): implicated via orthology, IEA based on PROC (Hsa)
- proc.S (protein C, inactivator of coagulation factors Va and VIIIa S homeolog): implicated via orthology, IEA based on PROC (Hsa)

Disease: autosomal dominant thrombophilia due to protein C deficiency
A thrombophilia characterized by reduced serum levels or impaired activity of PROC and in some patients recurrent venous thrombosis that has material basis in heterozygous mutation in the PROC gene on chromosome 2q14.3.
Identifier: DOID:0111909
Synonyms: hereditary thrombophilia due to protein C deficiency, autosomal dominant; PROC Deficiency, Autosomal Dominant; protein C deficiency, autosomal dominant; THPH3
Parent terms: is a Congenital Thrombotic Disease, due to Protein C Deficiency
